Hyperlipoproteinemia type 1
Homo sapiens, Enrichr library Rare Diseases GeneRIF ARCHS4 Predictions

Set type: genes associated with a disease
Resource: https://www.ncbi.nlm.nih.gov/gene/about-generif

Genes (200):
A1CF, A2M, AADAC, ABCB11, ABCB4, ABCC6, ABCG5, ABCG8, ACAA1, ACOT12, ACOX2, ACSM2A, ACSM2B, ACSM5, ADH1A, ADH1B, ADH4, ADH6, AFM, AGT, AGXT, AGXT2, AHSG, AKR1C4, ALB,
ALDH2, ALDH4A1, AMBP, AMDHD1, ANG, ANGPTL3, AOX1, APCS, APOA2, APOA5, APOC1, APOC2, APOC3, APOC4-APOC2, APOH, APOM, ARG1, ARHGEF10L, ASGR1, ASGR2, ASL, BAAT, BHMT2, C1RL, C1S,
C2, C3, C3P1, C4A, C4B, C4BPA, C5, C6, C8A, C8B, C9, CES1, CFB, CFH, CFHR1, CFHR2, CFHR3, CFHR4, CFHR5, CFI, CPB2, CYP27A1, CYP2A6, CYP2C18, CYP2C8,
CYP2C9, CYP2D6, CYP2E1, CYP4A11, CYP4A22, CYP4F2, CYP8B1, DPYS, ENTPD5, EPHX1, F11, F12, F13B, F2, F5, F7, F9, FGA, FGB, FGG, FGL1, FMO3, FMO5, FTCD, FURIN,
G6PC1, GAA, GBP7, GJB1, GLTPD2, GLYAT, GLYCTK, GYS2, H6PD, HAO1, HAO2, HGD, HGFAC, HNF4A, HP, HPD, HPN, HPR, HPX, HRG, HSD17B6, HYAL1, INHBC, ITIH1, ITIH2,
ITIH3, ITIH4, KNG1, MAOB, MASP2, MAT1A, MBL2, MGAT1, MLXIPL, MST1, MST1P2, MTND4P20, NR1H4, NR1I2, NUCB1, OAF, ORM1, ORM2, OTC, PAH, PC, PCK1, PCK2, PGLYRP2, PLA2G12B,
PLG, PLGLB2, PON1, POR, PROC, PRODH2, RBP4, RBP5, RP4-608O15.3, RP5-966M1.6, RRBP1, SAA4, SDS, SEC16B, SELENOP, SEMA4G, SERPINA1, SERPINA11, SERPINA4, SERPINA5, SERPINA7, SERPINC1, SERPIND1, SERPINF2, SERPING1,
SLC10A1, SLC22A1, SLC22A7, SLC25A47, SLC28A1, SLC2A2, SLC38A3, SLC39A14, SLCO1B1, SLCO2B1, SMLR1, TAT, TDO2, TF, TM4SF5, TMBIM1, TMEM176A, TMPRSS6, TMT1A, UGT1A4, UGT2B10, UGT2B4, UGT2B7, UROC1, VTN
